# CHEMBL262433

Organism: Homo sapiens
Source: DSigDB
Evidence: kinase inhibitor profiling, Roche panel

Targets (2):
- FLT1 (fms related receptor tyrosine kinase 1): Ki 3.16228 nM
- FLT3 (fms related receptor tyrosine kinase 3): Ki 1.58489 nM
